endonucleolytic cleavage in ITS1 to separate SSU-rRNA from 5.8S rRNA and LSU-rRNA from tricistronic rRNA transcript (SSU-rRNA, 5.8S rRNA, LSU-rRNA) (GO:0000447)
Saccharomyces cerevisiae, YeastEnrichr library GO Biological Process 2018

Set type: genes annotated to a Gene Ontology biological process

Genes (43):
FCF1 DBP8 NOP14 UTP6 UTP14 NOP58 UTP7 MPP10 BUD21 UTP13 TOM1 UTP20 RPS0A NOP9 RRS1 EMG1 PNO1 LOC1 FCF2 RPS21A BUD23 RPS21B ENP1 UTP23 KRI1
RPS18A KRR1 LCP5 NOC4 ESF2 RRP5 DIP2 UTP11 PWP2 UTP18 UTP10 MRD1 ROK1 SAS10 RPS18B RPS0B RCL1 NOP19
